Organism: Macaca mulatta
Source: Gene Ontology annotations
Aspect: molecular function
Evidence codes: IBA biological aspect of ancestor; IEA electronic annotation

Genes annotated directly (1):
- NAT10 (N-acetyltransferase 10): enables, IBA; IEA

GO term: tRNA cytidine N4-acetyltransferase activity
Catalysis of the reaction: a cytidine in tRNA + acetyl-CoA + ATP + H2O = ADP + an N4-acetylcytidine in tRNA + CoA + H+ + phosphate.
Identifier: GO:0051392
Synonyms: tRNA N4-acetyltransferase activity
Parent terms: is a N-acetyltransferase activity; is a catalytic activity, acting on a tRNA
